Relations of Homo sapiens DHRS12 in curated interaction databases, through Pathway Commons

DHRS12 interacts with CALHM4 (BioGRID) [PMID 33961781]; CALML3 (BioGRID) [PMID 33961781]; CENPK (BioGRID) [PMID 33961781]; DSG4 (BioGRID) [PMID 33961781]; H3-3A (BioGRID) [PMID 17403666]; H3-3B (BioGRID) [PMID 17403666]; HEPHL1 (BioGRID) [PMID 33961781]; IGLL5 (BioGRID) [PMID 33961781]; LACRT (BioGRID) [PMID 33961781]; LRRC15 (BioGRID) [PMID 33961781]; LTF (BioGRID) [PMID 33961781]; MAP1B (BioGRID) [PMID 35777956]; MARK1 (BioGRID) [PMID 36736316]; MARK2 (BioGRID) [PMID 36736316]; MARK3 (BioGRID) [PMID 36736316]; NEU2 (BioGRID) [PMID 33961781]; PLCD1 (BioGRID) [PMID 33961781]; PRR4 (BioGRID) [PMID 33961781]; S100A3 (BioGRID) [PMID 33961781]; SCGB2A1 (BioGRID) [PMID 33961781]; VSIG8 (BioGRID) [PMID 33961781].